Egr2 (early growth response 2)
Rattus norvegicus, TransmiR v3, ChIP-seq

Level 2: binding at a promoter supported by high-throughput data (1):
rno-mir-338
